# FICD

Organism: Homo sapiens
Source: miEAA, miRTarBase mature

microRNAs (62):
- hsa-miR-3190-3p
- hsa-miR-20b-5p
- hsa-miR-199b-3p
- hsa-miR-595
- hsa-miR-26b-5p
- hsa-miR-888-3p
- hsa-miR-20a-5p
- hsa-miR-548au-3p
- hsa-miR-3646
- hsa-miR-221-3p
- hsa-miR-106b-5p
- hsa-miR-4647
- hsa-miR-548v
- hsa-miR-520g-3p
- hsa-miR-519b-3p
- hsa-miR-143-5p
- hsa-miR-187-5p
- hsa-miR-603
- hsa-miR-222-3p
- hsa-miR-3152-3p
- hsa-miR-1283
- hsa-miR-6077
- hsa-miR-335-5p
- hsa-miR-3129-5p
- hsa-miR-4738-3p
- hsa-miR-5089-3p
- hsa-miR-5580-5p
- hsa-miR-106a-5p
- hsa-miR-3692-5p
- hsa-miR-4255
- hsa-miR-573
- hsa-miR-3913-3p
- hsa-miR-548ao-3p
- hsa-miR-3176
- hsa-miR-7-5p
- hsa-miR-4517
- hsa-miR-199a-3p
- hsa-miR-4795-5p
- hsa-miR-93-5p
- hsa-miR-4662b
- hsa-miR-17-5p
- hsa-miR-142-3p
- hsa-miR-34a-5p
- hsa-miR-34c-5p
- hsa-miR-526b-3p
- hsa-miR-4668-5p
- hsa-miR-4426
- hsa-miR-508-5p
- hsa-miR-571
- hsa-miR-562
- hsa-miR-219a-1-3p
- hsa-miR-449a
- hsa-miR-3616-5p
- hsa-miR-519c-3p
- hsa-miR-519a-3p
- hsa-miR-3190-5p
- hsa-miR-6735-3p
- hsa-miR-4682
- hsa-miR-520h
- hsa-miR-3922-3p
- hsa-miR-449b-5p
- hsa-miR-519d-3p
